Organism: Homo sapiens
Source: Probes & Drugs

Targets (4):
- MC3R (melanocortin 3 receptor): cellular pActivity 6.0
- MC1R (melanocortin 1 receptor): cellular pActivity 7.03
- MC5R (melanocortin 5 receptor): cellular pActivity 7.65
- MC4R (melanocortin 4 receptor): cellular pActivity 8.0

Compound: Ac-His-DNal(2)-Arg-Trp-NH2
